lateral trapezoid nucleus
Mus musculus, Enrichr library Allen Brain Atlas

Set type: genes expressed above or below the brain average in a brain structure
Resource: http://www.brain-map.org/

Up-regulated or higher (301):
Inhbb, Pdzk1ip1, Evi2a, Ttc9c, Zfp263, Ppcs, Kpna7, Sft2d2, Ccne2, Tgfb1i1, Il17rc, Sord, Tex2, Alpk3, Cyp7a1, C1ORF68, Fshb, Lig1, Klhl8, Cacng1, Cav1, Arhgap30, Rnf222, Dhx34, Gkap1,
C9ORF64, Tmem17, Prss42, Cpxm1, Thumpd1, Nhlh1, Pla2g4a, Smpx, Msto1, Slc17a2, Gucy2f, Ephb4, Tmem209, Adamdec1, Mb, Nr2e3, Rpp21, Hmx1, Prrx2, Ccl25, Apob, Tnfaip8, Npbwr1, Hdc, Syce2,
Fars2, Tktl2, Elf4, Pctp, Cideb, Aif1l, Fbxo32, Pcbd2, Lmbr1l, Cd180, Inhbc, Oasl2, Scrt2, Wnt3a, Tnfrsf14, Gcsh, Pkmyt1, Nipsnap3a, Cpap, Tpbg, Slc39a13, Esrrb, Masp2, Tbx15, Psapl1,
Lat2, Slamf1, Mocs3, Kctd5, Mtbp, Marco, Gsx2, Cntn5, Akap3, Actl7b, TAS2R41, Sec16b, Pcdhac1, Itih5, Lpxn, Cdc50b, Wbp2nl, Dus4l, Cysltr2, Adamtsl5, Trpm6, Tmem160, Agr2, Ell3, Pdzd7,
Gtf2e1, Impg1, Cd226, Ticam1, Popdc2, Nlrc5, Mysm1, Mmp3, Nbeal2, Gtse1, Letm2, Hspg2, Samd11, Parp2, Cenpq, Fam170b, Slc30a10, Enpep, Odf4, Upk1b, Tmprss11a, Acsl4, Col9a1, Rab39a, Il6ra,
Jak2, Tchhl1, Slc16a7, Ankrd44, Tmprss11d, Taok2, Alx4, Casp8ap2, Rbm4b, Dppa4, C1ORF158, Zfp879, Zscan29, Zfp503, Phox2a, Nlrx1, Gphb5, Tm7sf2, Mogat1, Chad, Cnot6, LOC81691, Cyth2, Ston1, Bbs5,
Gsta3, Tfpi, Haus4, Crybg2, Dck, Ryk, Arhgap42, Myo3b, Fbxo17, Pon3, Parvg, Tnfsf15, Ttc23l, Steap4, KIAA1324L, Gnat2, Slc38a1, Stk11ip, Plek2, KIAA0825, Sdr42e1, Stk24, Tmc6, Srbd1, Ccs,
Bard1, Trim8, Cldn12, Ybx2, Dennd2c, Bmp6, Ooep, Kcnmb2, Foxa2, H1f2, Catsperb, Tmem171, Aspg, Tjp3, C1ORF52, Ndst2, Tmc3, Rubcnl, Psmb10, Dmbt1, Or51e1, Ggct, Fbxl21, Hpx, Dcbld1,
Cmtm3, Alpk2, Manea, Spesp1, Gramd2b, Cldn22, Shcbp1, Atox1, Klhl15, Smpd2, Tnfaip2, Spns3, Dusp23, Bmp8a, Trim31, C19ORF47, C4ORF19, Cnn1, Ints4, Krt40, Tmco4, Egf, Lmod2, Ocm, Lilrb4a,
Bend3, Ccnb2, Col6a6, Tysnd1, Gfpt2, Cldn17, Kcnh8, Tmem125, Rwdd2b, Usp39, Gstm1, Shq1, Efna4, B3galt4, Bpifb1, Slc16a12, Paox, Bcl10, Rpp40, Ap1m2, Tas2r146-ps1, Adrb2, Mospd3, Rspo1, Klf11,
Cdkal1, Traf7, Eloc, Pikfyve, Usp42, Bach2, Galnt1, Scn7a, Frg1, Triobp, Prdm5, Sema4b, Il22ra1, Ucp3, Kank4, Tsfm, Rhoj, Eif4ebp3, Tmt1b, Dcp1b, Ywhaq, Clrn3, Med31, Tmem190, Cib3,
Lcorl, Ovch2, Atf7ip2, Phldb2, Nuf2, Zscan30, Micall2, Tlx2, Sycn, Krcc1, Klhl32, Vezf1, Galc, Slc25a34, Zcwpw1, Lair1, Selp, Mgarp, Ttbk1, Actr5, Slc12a7, Fbxl7, Abhd10, Slc5a2, Prodh2,
Smurf1

Down-regulated or lower (300):
Slc25a38, Lrrn3, Pou3f2, Atf1, Ina, Atp6v0b, Mmd, Ranbp9, Hdac2, Glipr1l2, Atp4b, Rpf2, Syt1, Stat6, Gabbr1, Rad21, Gpr55, Fgd1, Agbl5, Yipf7, Ttc3, Hmgn1, Zfp467, Plxnb3, Scai,
Galnt6, Plek, Synj1, Mlx, Myl6, Flywch2, Wfs1, Vamp4, Cdc27, Pabir1, P4ha3, Cd1d1, Trim40, Sp4, Pnma8b, Orc2, Metap2, Myo1h, H2ac15, Pole, Smarcal1, Aco2, Psmd4, Colgalt1, Cnbp,
Saxo6, Rpl10, Map3k2, Zfp207, Cct2, Napb, Gmeb2, Cbr1, Top1, Themis, Tox, Derl1, Chd2, Rnf215, Shisa7, Dph2, Gcn1, Ywhae, Man2c1, Sorcs1, Timp2, Zbtb37, Zmynd11, Clcnkb, Psip1,
Ubl3, Ip6k1, Map3k15, Zfyve27, Cntn4, Rela, Sri, N4bp1, Hnrnpm, Prrc2a, Fam72a, Dmap1, Pkd1, Pgrmc1, Clip2, Brwd1, Slc2a12, Cacna1g, Arrb2, Upk1a, Mia3, Hexd, Zmiz2, Ntm, Gspt2,
Ttc13, C2cd2l, Or1l8, Rcn2, Mansc1, Stox2, Grik1, Usp10, Zfp804a, Gigyf2, Kansl3, Ptges, Wdr19, Etf1, Cbfa2t2, Pdzd11, Mrpl2, Nop58, C17ORF59, Mpi, Peg3, Rpl7, Ddx5, Setd1a, Ptpn5,
Cutc, Lman1, Fkbp10, Stk25, Slc43a3, Rp1l1, Dtnb, Csnk1g1, Smad9, Arsk, Cdk4, Zfp287, Kif24, ZNF91, Coq4, Camk2g, Rab11fip4, Chat, Slc39a7, Ppp2r3a, Lrrc4, Cd47, KIAA0586, Apex1, Tbrg1,
Acta1, Abca3, Tmprss11e, Dok2, Lancl1, Qpctl, Il7r, Slc7a4, Rab9b, Atp6v1c1, Adgrl3, Per2, Gnas, Wfdc1, Myo15a, Vash2, Rpl21, HMP19, Capn10, Rilpl2, Ate1, Paqr3, Chrna3, Sfxn1, Nars1,
Vps37b, Arf1, Ccnk, Ribc2, Cdk12, Srfbp1, Gins2, Phf14, Pcp4, Ssu72, Gtf2i, Pisd, Ctps2, Creld2, Tas2r131, Rad51, Rac3, Usf1, Tmem59l, Kif3a, Sycp1, Set, Zfp830, Il1rap, Chgb,
Ntan1, Hint3, Pcid2, Dpp10, Disp3, Cyp27b1, Mrpl45, Cdc42bpa, Zmym4, Sox9, ZNF444, Nlgn1, Fbxo22, Immt, Vps4b, Gfod2, KIAA1024L, Eif4b, Ppp1r11, Deaf1, Lin7a, Ppp1r42, Zmym6, Camk2a, Nap1l5,
Ndfip1, Fgr, Kcne5, Dbr1, Il5ra, Ano7, Gas1, Gramd4, Hr, Malt1, C1ORF189, Trmt112, Copa, Clptm1l, Prkcg, Efnb1, Plxnb2, Zfp523, Herc2, Cenpw, Sfrp5, Irx6, Rbsn, Hes2, Chga,
Scn2a, Efcab9, Tubb2b, Lrit1, Scn3a, Snapc3, Adam21, Polk, Pi4ka, Slc15a1, Zfp335, Syne2, Ppp1r3b, Cd200r1l, Dkc1, Ucn, Dalrd3, Zmym5, Ahcyl1, Maea, mt-Nd3, Dmrtc2, Or8i2, Smarca1, Tmem131,
Med12l, Dnaaf11, Dnhd1, Tpi1, Acvr1b, Usp26, C12ORF55, Clic1, C11ORF74, Dcaf1, Srgap3, Setd5, Fam47c, Trappc6a, Pdxp, Slc24a3, Dusp11, Itgae, Mga, Tob1, Lepr, Igfbp5, Paf1, Usp34, Pam
